Organism: Homo sapiens
Source: Enrichr library ChEA 2022
Set type: target genes near binding peaks of a transcription factor in ChIP experiments
Resource: https://maayanlab.cloud/chea3/

Genes (1568):
IL21R, ANPEP, PRPF3, SLC4A3, KLF4, MAPK1IP1L, FAM178B, SNAI1, ASH1L, SF3B2, SLC17A9, UPF3A, ZNF296, CPT1A, KLHL25, CD163L1, HEPHL1, KCNG3, MCF2L, TBX2, IER2, ZNF627, PIM1, SRCAP, PARP11,
SMOX, MAD2L1BP, MAP3K8, RHBDD2, KRR1, ARF1, ECH1, CYB561, FOXK1, DOK7, RERG, TRH, LEP, ZMYM4, OVOL2, S100PBP, PRPF18, INPP4A, C2CD4D, PARP4, HOOK2, FDPS, MTA1, E4F1, DENND2C,
DNAJB12, YEATS4, TP73, SH2B1, PTPDC1, ADAMTS17, PDGFA, TBC1D8, GRAMD4, BAD, COL19A1, COQ7, IDH2, FAM53C, AKNAD1, ZNF687, DLK1, LPCAT1, CAPNS1, PNMA1, TSPAN3, NHSL2, APP, RAD23B, ADCY1,
ZBTB37, KIAA1549, NCCRP1, CHRNA2, KLF5, CNOT2, GSK3B, HEG1, AMOTL2, PTPN11, TMEM184A, NEK6, RALBP1, SLCO4A1, TXNDC2, SLC45A1, NIPBL, NFIB, SPANXA2, PRR15, GK5, SP3, RGS3, TOB1, ZNF79,
CTDSPL, SOX8, DNAJC15, PLXNB2, GTF2I, ZNF706, ARHGEF4, AAK1, AXIN1, VASN, OTOS, ENTPD8, TFAP2A, PHLDA3, NFKB2, LSM14B, PKNOX1, FBXO31, AGR3, VSX1, MLKL, PRKACA, NAGK, EIF3C, APH1A,
PAX1, HUWE1, PRKAG2, ATXN2L, ZBTB43, RNF19A, IL38, TNRC18, GPR87, MRPL48, KIF23, DNAJC14, GZF1, NFATC2, GRHL3, DCT, MTR, NME1-NME2, UBC, SULF2, DHRS2, SDC4, PHTF1, SPRR4, HGSNAT,
MEIS1, EMID1, NMD3, UST, UBE3B, SIRT1, RNPS1, SLC45A4, PHF2, NRP1, TREH, MEX3B, ALDH3A2, ARHGEF17, NFATC2IP, LY6D, USP32, EHF, GJA4, MTX1, PGS1, CSK, PYGB, STC2, IER3,
ANAPC5, DSTYK, CDC42EP3, GNLY, MAPK9, DLL1, BTRC, N4BP3, PTGIS, EGR3, NEURL3, TNPO2, NPEPPS, GSX2, GNAT3, POC5, DEGS2, NFATC4, BLZF1, BDH1, TBC1D14, NUDT19, PTGES, PRSS23, ALDH3B2,
MAPK15, RARA, IL17RC, PABPC4L, LFNG, RCSD1, FKBP4, ADRA2C, FHOD3, ZNF648, CLDN4, NRXN3, SNTN, POU1F1, ATP2B2, CROCC, CILP2, CDH26, OPN1LW, GNPNAT1, PRTG, ARFGAP2, PPT1, FZD10, TIAL1,
TAOK3, ETS2, NFE2L1, UBR7, SEMA3B, MUC1, DDX1, NPW, SAC3D1, MPV17L, CCDC122, PRLH, MAP3K1, ZNF664, CS, TBX3, ARHGEF1, STARD10, PLCB2, LENG8, EPS8L3, EEIG1, MED9, DCLRE1C, RBM43,
TNFRSF19, PCDH1, LAD1, ATF1, MIDN, RPLP2, SYPL1, SLC35C1, RBM38, TM9SF2, ZBTB2, FOSL2, TBC1D16, OSBPL3, RBM47, ZMYM5, GAL, SHH, PTPN1, IL12B, CCNT2, FAM120B, IMPDH1, MAT2A, KPNA2,
HDC, CBFA2T3, ABCB9, FASLG, DICER1, KRT8, GRHL2, CD99L2, GOLGA6B, USP15, CTNNBIP1, IQCJ, ZNF221, UBE2B, RHPN2, MRPS33, B3GALT5, LDLRAD3, CCDC24, ST3GAL3, ELL3, CSDE1, ACOT4, ANKRD17, GAN,
ANKRD12, TMEM9, MAZ, GDI2, FEM1A, SEMA6B, HS3ST6, UEVLD, CHFR, BMP5, QTGAL, PRICKLE2, ZNF771, SLC7A5, TMEM216, SPAG9, RIPK4, WFDC3, VIL1, GRAPL, HDAC7, FOXD2, EML2, RUNX1, GAL3ST2,
GPR68, RPN1, CDKL4, RPL32, SIKE1, CMIP, LRIG3, LINGO1, C1QTNF6, LPIN3, MYBPC1, SETD1A, NACC2, LGTN, UBE2V1, NECAB1, DGUOK, CAP2, TFAM, CACNA1E, MAP1LC3C, HNRNPA1, NHLRC2, TRIM14, COL11A2,
AP4E1, FOXD4L3, BCAS1, NBPF4, CDH1, FAABTP, TMEM50A, SIK1, ANP32E, NBPF1, ATP11B, MTFR1, NUP210, AGPAT2, DMRT3, ALG8, FRMD3, CA5A, LAPTM5, NPC2, NRAS, SH3BP4, GGH, ME3, LMX1B,
ARL6IP6, PADI4, ZNF213, GTF2IRD2, NR4A3, FLNA, IRX3, PRDM1, KIAA0232, UCHL5, ZNF83, CHST3, ZNF48, A2ML1, SSTR1, ZSWIM6, ATXN7, ZKSCAN1, DACH2, DYNLT3, ARL13A, ZNF646, RRBP1, PARP6, TNFRSF25,
PGM2L1, BICD2, ACBD6, SYNE1, CCDC6, HECW1, B4GALNT3, FGD2, MED13, CTSH, HEATR5A, GCH1, ESRP2, ACSS1, PSMG2, RASA3, AZIN1, ZSCAN22, PRSS16, PTK6, QSOX2, PDP1, DYRK2, LSR, ZNF219,
IQGAP2, CRNN, ARL8A, SIGLEC15, PUS1, MINK1, LIN54, TTC39C, ITM2C, CDK11A, CDCA7L, CARD11, CTNNA1, TRIM9, SALL4, ANKRD46, CISH, DYNLL1, OR13G1, NOTCH3, GADD45G, RGS12, EIF2B5, FASN, ACAD9,
CLCN7, SOS1, SPINK5, ASPRV1, HDAC11, GSTA3, SOX11, CNPY3, PDCD2, IRF2BP2, TIMP4, DAGLA, SFT2D3, GNA14, SLFNL1, PLEKHM3, EXD3, LBH, JARID2, CCT2, EPS15L1, NUCKS1, RSL24D1, CST5, EPN3,
RND3, RNF121, FAM156B, FIBP, TTYH1, MBD6, A4GALT, SLC28A1, CEP350, ISYNA1, KCNG4, VEPH1, ZNF629, ZMPSTE24, CNTNAP4, PPM1L, EDN2, TLE4, MEF2D, PPP2R3A, SNX15, COMP, DTNBP1, SLC29A1, YPEL2,
NAIF1, ZBTB38, SLC1A7, ABLIM1, ZNF519, HK2, PKP4, LAMB4, EIF3CL, APOBEC4, CNNM3, CD55, DAPK2, NARF, MB, NT5DC3, NPHP1, RABEP2, ANXA5, SRMS, ITGB6, TRAF7, BCL3, ITPRIPL2, UIMC1,
ATP2B4, MFSD6, ESYT2, FRAT2, INO80, IFI6, CHD2, ZCCHC14, CCR7, TAC4, MFSD2A, TGOLN2, MPRIP, AKR1E2, ELF3, CCNG2, PFKP, GSTM5, BRAP, USP20, SIAH2, RCOR3, ZNF92, BDKRB2, UBXN10,
HCN1, SYT12, ROPN1L, QRFP, KCNC2, ARL4A, CEP170, PHKA2, SLC38A2, FBXO32, MYEOV, ATP6V1D, NUTF2, MMP17, PRMT2, PLA2G10, CTSD, CALM1, PHLDA2, DDHD1, HSP90B1, CFAP144, PAX2, HRH2, KDM6B,
COMMD4, SYNPR, RAP2B, EGLN2, DEK, PAX7, VTCN1, USP38, CA2, USPL1, NPL, TBL1X, SRL, ATXN7L2, PIK3CB, ST3GAL4, VAV2, TPD52L1, BPI, PSEN1, PHLDB1, CPA5, FOXC1, YTHDF1, TSPAN2,
CD58, TAF1C, MMEL1, TFAP2C, LAMB3, BCAN, CDKN3, PRKCI, TBC1D5, ARHGEF18, TRIM67, INPP5A, TRA2B, NAA20, MED12L, HDGF, AHRR, GGA1, DPP8, NUAK1, MUCL1, CCDC102A, ADAMTSL3, SYT7, RASL12,
ELK4, NPR3, RNF144A, MYO15B, ZNF750, SH3GL1, SLC3A2, P2RY2, PIGK, ZZZ3, NUCB2, STT3B, WNT9A, CDC42BPB, SLC1A1, ZNF107, EIF4A2, SCNN1A, EFNA5, EMILIN1, TPCN1, MYL2, MYLIP, EPB41L4B, BTD,
LYL1, CDH5, ZNF853, ASB7, CIB3, ABL1, EMP3, IL36R, FAM20C, AKAP1, CRLF2, ERBB3, KDM3A, AGXT, NUDT17, EAPP, MAN1A2, TXN2, KIF13B, FBXL16, CD8A, FER1L6, CBX8, TIMM23, TAF13,
LDLRAD1, TTC16, TMED10, NBPF15, TRIB1, CDH8, ANXA6, UGDH, FBRSL1, NADSYN1, ESRP1, SEMA3F, CYP1B1, BTBD6, RYR2, UNCX, HK1, FCGR3A, NANOS1, CHMP1B, NRIP1, AZGP1, TPM1, COL5A1, PRDM9,
AKR1D1, C2CD2, TRIM33, LRRC8D, PLXNA1, GPR78, NET1, ASB2, GPIHBP1, CYB5D1, BCAS4, ZCCHC8, FAM156A, AQP7, RRP1, DUSP9, AGAP4, NAA16, SPAG4, RBMS1, SLC24A4, XBP1, FBP2, DHX34, RPL38,
RRM2B, CBLL1, RBM25, RAPGEF1, ABLIM3, BCL9L, RHOXF2, COLEC12, ENGASE, SPRED1, GTF2IRD1, OGDHL, ZNF536, CEACAM6, FDFT1, GPRC5C, TRIL, CASQ2, SHPRH, RNPEPL1, TMEM229B, OTUD7B, ARHGDIG, POTEG, HIP1,
DCLK2, MORF4L2, RASSF5, ARL4C, SLC25A19, CAND1, SERINC3, RANBP9, PLK2, KIF26A, POU3F3, DLX2, MRPS18A, MYBPC3, STK17B, NUP133, MCFD2, RPL22, SLC10A6, BTBD2, IMPA2, HMG20A, DOC2B, PACS1, DMXL2,
LYN, PDE3B, CUX1, DUSP1, MRTO4, RET, PRKCH, PDXDC1, GAPVD1, CCND1, TBL2, EFR3B, GPD2, TFF3, SLAIN2, KLHDC4, AVPI1, SEMA3D, THAP10, NFU1, RPL10, CD180, REM2, SGK1, MRC2,
MAGI3, NCOA3, HOXB4, POGZ, TERT, STARD13, ATR, CALML5, TMEM130, PMEPA1, EYA2, BLNK, UCK1, SLC16A6, IRX4, FGFBP3, PXDN, CD63, NXPH1, ITGB2, FIGNL2, LOXL4, OR1M1, EIF2B3, FAM187B,
GPR132, FBLN2, YME1L1, RASEF, POLR2J3, PABPN1, FOSB, IL17REL, AURKAIP1, MACC1, CCNL1, GALNT4, MMD, DNASE1, HSPB1, TF, PFDN4, SERTAD2, POLD3, S100A11, BMP7, COL18A1, DERL1, RHOV, PARP10,
NBPF14, SLC16A5, ARRDC4, MBL2, POLR3K, PIWIL1, ABCA1, SEC14L1, QSOX1, HLA-DRA, TLE3, TAX1BP1, LGMN, TFF1, KCNB1, LAPTM4B, VANGL1, WDR77, RHOD, BHLHE40, RETNLB, HELLS, SSX2IP, ALDOA, FANK1,
VPS72, SLC20A1, SORL1, TH, EFCAB7, STAT1, COG1, ANKRD35, RXRA, HSPB8, MORN5, GLI2, ADCY5, FOXA1, CLN3, KCNK3, ZNRF1, CDKN2AIP, EML5, TSPAN5, MYO5C, SLC25A10, THSD4, TNS1, ALOX5,
NOTCH2, CDH17, TM4SF4, ZFP36L2, RIF1, BCOR, CNST, CBX4, OR4F29, MKNK2, SIPA1L3, BAHCC1, TNS3, SPO11, DPM2, COL6A2, DNAJB8, ZBTB40, CTSB, PSME4, NCOR2, IMMP2L, SPAG6, LYST, ZNF488,
FBXO47, HNMT, ATP1B1, DOHH, DDX19A, SLC1A4, SLC24A3, MAP2K1, CYP51A1, FAM53A, ODF1, TPRG1, GADD45B, ATG4C, WDR11, CDRT15, PTPRS, ADORA3, RHOU, MSL2, CDR2L, PARD6B, RARG, TMPRSS4, COMTD1,
SYT10, PRSS22, TUBA1C, MOSPD1, ATP9A, CGN, SPTBN2, UACA, DHRS13, PSRC1, RUMY4, RBL2, ZC3H12A, ARID1A, EPHB3, MCCC2, MEGF9, PLEKHG6, RNF213, NIPAL2, RELA, PTPRH, MYB, FGFR2, DLG1,
UNK, BFSP2, ITPR1, PTK2, UNC5A, ABHD2, ALDH1L1, OLFML2B, FOXN1, NSFL1C, GPR37L1, ACOT1, HSPA2, GABBR1, PTP4A2, TCEANC, ATP6AP2, PKIB, UBE2I, CHST12, CNTNAP3, CHRFAM7A, TMEM106C, ARHGAP17, CXCR5,
IGDCC3, TM2D1, TUFT1, LSS, HSP90AA1, STX7, KRT19, REXO2, DENND3, CD36, CEBPG, CAP1, DSP, ZNF329, WSB1, CAPN8, HEY1, PITPNC1, AMFR, SRGAP2, PRKAG3, ABCB6, PAK4, DGKZ, E2F6,
ITFG2, NDUFC2, DDIT4, CRH, SERTAD1, CALML3, SEC14L2, TJP1, ZNF703, NCOA2, TARBP2, RHBDD1, SEMA5B, PTK7, TRAK1, GLDN, CLDN9, MMP9, NUAK2, YPEL3, TRIM24, ALDH3B1, DLAT, STK4, VOPP1,
CTBP2, GM2A, FBXW8, HES1, TOP1, TBPL1, TRABD, GRIK4, STK11, SEC11A, ZNRF3, GABRR2, SLC27A3, ATF7IP2, PRP4K, ID4, EPN2, SH3BP5, TKT, ARIH1, FRMPD2, S100A16, SHANK2, ADCY6, RNF43,
DNAJB6, BCAR1, STAT6, NHERF1, ANKRD13D, KCNK17, FZR1, PDPR, PDE4A, SPANXB1, CDH22, ZNF217, WDR47, PNMA5, CEBPB, CNP, GPR6, RGS7, PLEKHA8, GATAD1, ZNF25, LRTOMT, RAB35, CALN1, SCARB1,
RASGRP1, PPCS, TNFSF15, KRT80, TSNARE1, UCHL1, FAM20B, KRT7, TRIP13, GOLGA6L10, HNRNPD, RAD54L2, RGS16, LMAN1, ZBTB25, MRPL4, PELP1, EOMES, ARID5A, SCD, ICOSLG, LMNB2, METRNL, PLCD3, MGAT1,
FXYD4, AXIN2, KCNK15, PHKA1, KLHDC2, VEZF1, CHGA, MYL10, RHPN1, JUNB, TJP3, UBAC2, SPRYD3, ZNF839, DYNLRB2, GTF2H2C, EPCAM, RAB15, SULF1, SEC22B, OBSL1, TIPARP, RNASE2, TAOK1, JMJD4,
SPAG1, ABO, GRAMD1A, TBX1, ZNF778, FXYD6, DCUN1D4, LAMC2, FMN1, NFE2, SLC39A13, CAMK4, LDHD, NOL11, SRP9, FOXS1, CACNG4, PDE8A, TLE1, MRPS14, TMPRSS2, ITPRIP, LYPD3, ENTPD5, FIBCD1,
GPR146, CCDC97, ZNF384, KIFC3, IGSF3, TRAF4, GFRA2, WNT2B, FOXJ3, MED13L, NR4A2, HS3ST5, NR2E3, NTSR1, TPPP, SLC47A2, ODC1, CALM3, ACSS2, RFC3, ANO1, PDZK1, RHOC, MESP1, FCGR2A,
FUT1, VPS54, EEF2K, COPS8, NUF2, P2RX4, LYZL1, SMAD6, ID2, CDCP1, CACNA1C, GET4, CRNKL1, VWA1, GLCCI1, CYP2E1, NRG2, SBK1, BTG2, CHD6, ULBP2, EVL, SIX1, LSM5, COX7C,
NAT10, DOK5, PCYT1A, TUBGCP5, BID, CAPS2, GOLGA6L9, CCNY, LSM3, POTEH, TPRN, LLGL2, MLPH, BAZ2A, VDR, ZNF446, GCLC, MANSC1, PGBD2, B3GALT6, HMCN1, KLF9, EDN3, CDH18, DDX18,
ZNF609, PTDSS1, CCDC70, SRC, PADI6, NUP160, PDE4DIP, RHO, CXCL12, LZTS2, HSPA6, ZNF181, CHMP1A, ZBTB7B, FHAD1, FOXL2, BDKRB1, WDR3, FSTL4, RCOR1, GCSH, ZNF318, CAPRIN1, INSM1, TTLL12,
ITGB1, ERMN, ASB13, ASAP1, TTC5, HERC1, ZNF500, OLFM1, SIGLEC16, ESR1, GOLGA6A, TMEM174, TRIM37, MAPK13, SLC25A29, CASZ1, CSF3R, KPNA1, ADCY9, CORO6, DNAH17, GPR39, COL2A1, TADA1, KIAA1210,
PTPRF, RBM15, MPHOSPH6, ILDR1, SDHAF2, POLR3B, PTPRJ, FKBP5, GATA5, GPR161, GPR50, SPTBN5, MEMO1, CHIT1, AR, NACA2, CPNE7, RSBN1, USP24, LRTM2, ZNF768, PLEC, NHERF2, BICD1, EPHB4,
SH3YL1, RTN4RL1, COBLL1, CYTH2, SLC26A9, PLLP, HNRNPA0, FLRT1, KAZALD1, ARHGAP11A, S1PR3, GREB1, TSKU, KLK12, KIF11, FADD, KCTD6, LOC728743, TNFRSF6B, IL6R, IGSF11, TRIT1, PRKCA, UPK3B, GNRH1,
ZMIZ2, RNF157, PKMYT1, IER5, TBC1D3C, NUDT4, DHRS3, GMNN, GATA4, FBXL22, S100A6, NKAIN1, TRIM56, ITPR2, FLRT2, DUSP6, POLRMT, GLG1, PSIP1, TXNRD1, TACR2, ITGB4, RAB31, ECE1, KCTD20,
SPINK4, NXPH3, SOX9, SLC44A2, OR4F21, CSRNP1, BIN1, GSG1, DGKA, MYOF, UVRAG, BASP1, PITPNM2, HEY2, PPIB, PPP1R13B, BTG1, CRISPLD2, KCNMB3, PML, MICALL2, FAM110A, LNPEP, MCC, MED16,
LRP5, PTGER4, RIN2, SFXN5, NBPF6, AP2S1, SP1, SPRED2, SOCS1, EPS8, PWWP2B, KRT18, ZNF695, SH3BGR, OR13H1, NOTCH1, FOS, GRAP, SCNM1, CDC42SE1, MYL12A, MYC, SYT15, CUEDC1, MAP1LC3B,
B4GALNT2, KDM5B, NADK, CD47, SNRPA1, TFAP4, HS6ST1, ALOX5AP, TMEM205, ARID3B, VRK2, SAMSN1, PPL, ARHGAP36, GNPTG, TEAD3, CAT, NPTX1, EPHA2, SLC25A26, THEM4, CYP27C1, RASD1, FAM174B, ZBTB45,
GRB14, ZIC4, HSD11B2, CDK17, TRNAU1AP, ACSF3, SIVA1, PRKAB2, RBBP5, RMND5B, ULK1, PRB4, BAIAP2, NMU, ALDH2, MTMR4, RGS9, GAS7, NDUFB3, NDUFS5, MFF, PIP4K2A, B3GALNT2, EMX1, HSP90AB1,
SNX29, NR2C2, SBK2, NINL, ACTR3, SYCP2, SPPL2B, PPARG, PPP3CB, TNFSF8, GSTK1, PLS3, EXD2, FCGR1A, MET, NOC3L, PSAP, RAB4A, RAP1GAP, LARP1B, MTIF2, CRIP2, SMAD7, PREX1, HNF4G,
SLC1A5, RPS8, UBE2E2, AP4B1, ZFP36L1, CD22, NUFIP1, UMODL1, CELSR2, LEO1, SPRY1, CCDC81, REV1, CDC34, PACSIN2, NIPAL1, CXXC5, IDI1, MRPS23, VAX2, LRP6, JUN, DCDC2, FLYWCH1, CANT1,
CACYBP, HTR5A, CD3E, CXADR, GPR158, DPP9, IGF2BP1, COX10, TMEM87B, USH1G, ANKRD11, RMND5A, LITAF, WBP1, SMARCA1, ABRA, TCEA3, ZFHX3, JPH3, EFHD1, SHB, HIF1A, ATL2, EFNA1, AAAS,
PNPLA7, CDKL1, GOLGA7B, KCNG1, CLOCK, VGLL2, SEMA4B, GSR, POLR2J2, VPS37C, TSFM, HIC2, INHBB, SLC38A1, NR2C1, DDX20, HYLS1, TMEM200B

Gene list: RUNX1 27514584 Chip-Seq MCF-7 Human
Study: PMID:27514584
